GO0050868 negative regulation of t cell activation
Homo sapiens, miEAA, miRWalk GO mature

microRNAs (10):
- hsa-miR-1-3p
- hsa-miR-103a-3p
- hsa-miR-10a-5p
- hsa-miR-125a-5p
- hsa-miR-16-5p
- hsa-miR-181a-5p
- hsa-miR-21-5p
- hsa-miR-335-5p
- hsa-miR-361-5p
- hsa-miR-421
